Disease: Necrosis
Species: Homo sapiens
Database: Comparative Toxicogenomics Database
Identifier: MESH:D009336

Marker or mechanism genes (47):
- ARG2 (arginase 2): PMID 23424623
- TNNT2 (troponin T2, cardiac type): PMID 17848144
- POMC (proopiomelanocortin): PMID 7608651
- MIR192 (microRNA 192): PMID 24880025
- CDC42 (cell division cycle 42): PMID 19430526
- IL17A (interleukin 17A): PMID 24949944
- TBXA2R (thromboxane A2 receptor): PMID 22206755
- FABP3 (fatty acid binding protein 3): PMID 18308699
- DMD (dystrophin): PMID 22795790
- PRNP (prion protein (Kanno blood group)): PMID 18547651
- SLC4A1 (solute carrier family 4 member 1 (Diego blood group)): PMID 10942576
- SPARC (secreted protein acidic and cysteine rich): PMID 23408952
- SET (SET nuclear proto-oncogene): PMID 24555657
- CD40LG (CD40 ligand): PMID 22295117
- METTL14 (methyltransferase 14, N6-adenosine-methyltransferase non-catalytic subunit): PMID 34648132
- APP (amyloid beta precursor protein): PMID 21839817
- DPP7 (dipeptidyl peptidase 7): PMID 16725115
- FAS (Fas cell surface death receptor): PMID 15664267
- FGF15: PMID 24699334
- IL6 (interleukin 6): PMID 7608651
- AHR (aryl hydrocarbon receptor): PMID 25831079
- GATM (glycine amidinotransferase): PMID 22061828
- NOS2 (nitric oxide synthase 2): PMID 10620138, 10909967
- GSTP1 (glutathione S-transferase pi 1): PMID 14710442
- PUF60 (poly(U) binding splicing factor 60): PMID 21435101
- MYCN (MYCN proto-oncogene, bHLH transcription factor): PMID 21214410
- HAVCR1 (hepatitis A virus cellular receptor 1): PMID 24880025
- CYP2E1 (cytochrome P450 family 2 subfamily E member 1): PMID 12086689, 12566070
- LPL (lipoprotein lipase): PMID 10533957
- SOD2 (superoxide dismutase 2): PMID 19293248, 9548797
- CYP2B1: PMID 11332993
- IFNG (interferon gamma): PMID 10903806, 10909967
- HMGB1 (high mobility group box 1): PMID 19783637, 22178603
- LGALS3 (galectin 3): PMID 22461450
- ATF4 (activating transcription factor 4): PMID 14604972
- RBP4 (retinol binding protein 4): PMID 22061828
- FASLG (Fas ligand): PMID 15664267
- IL1B (interleukin 1 beta): PMID 10631206, 10903806, 10909967
- MTHFR (methylenetetrahydrofolate reductase): PMID 14723717
- AGT (angiotensinogen): PMID 12606818, 1535655
- BCR (BCR activator of RhoGEF and GTPase): PMID 23211037
- CTSB (cathepsin B): PMID 22287159
- ATG5 (autophagy related 5): PMID 20578144
- TNF (tumor necrosis factor): PMID 10631206, 10909967, 22345571, 24548419
- RDH13 (retinol dehydrogenase 13): PMID 27865848
- SLC31A1 (solute carrier family 31 member 1): PMID 19144690
- KRT18 (keratin 18): PMID 19783637

Therapeutic target genes (15):
- ATG7 (autophagy related 7): PMID 21081844
- NR1H4 (nuclear receptor subfamily 1 group H member 4): PMID 30996006
- INS1: PMID 9826672
- GAPDH (glyceraldehyde-3-phosphate dehydrogenase): PMID 25725130
- NFE2L2 (NFE2 like bZIP transcription factor 2): PMID 24813929
- SOD2 (superoxide dismutase 2): PMID 19293248, 9548797
- AIFM1 (apoptosis inducing factor mitochondria associated 1): PMID 16532269
- BCL2 (BCL2 apoptosis regulator): PMID 11781163, 16532269
- CAST (calpastatin): PMID 17323976
- IL1RN (interleukin 1 receptor antagonist): PMID 1838896, 20644519
- CTF1 (cardiotrophin 1): PMID 23335628
- SOD3 (superoxide dismutase 3): PMID 11529661
- CAT (catalase): PMID 17309078, 9548797
- SOD1 (superoxide dismutase 1): PMID 9548797
- MGMT (O-6-methylguanine-DNA methyltransferase): PMID 21619552
